# PC(18:2(9Z,12Z)/18:1(9Z))

Organism: Homo sapiens
Source: Harmonizome dataset HMDB Metabolites of Enzymes
Set type: metabolite
Association: protein-metabolite associations by manual literature curation
Measurement: association by literature curation

Genes (77):
- ATP8B2 (ATPase phospholipid transporting 8B2)
- PLA2G4E (phospholipase A2 group IVE)
- PLD1 (phospholipase D1)
- PCTP (phosphatidylcholine transfer protein)
- PLA2G2D (phospholipase A2 group IID)
- PITPNM1 (phosphatidylinositol transfer protein membrane associated 1)
- PLA2G2C (phospholipase A2 group IIC)
- PLSCR4 (phospholipid scramblase 4)
- PITPNM2 (phosphatidylinositol transfer protein membrane associated 2)
- PTDSS1 (phosphatidylserine synthase 1)
- PLA2G2E (phospholipase A2 group IIE)
- PLSCR1 (phospholipid scramblase 1)
- CLC (Charcot-Leyden crystal galectin)
- LPCAT1 (lysophosphatidylcholine acyltransferase 1)
- PLA2G4D (phospholipase A2 group IVD)
- PLSCR2 (phospholipid scramblase 2)
- PLA2G10 (phospholipase A2 group X)
- LPCAT3 (lysophosphatidylcholine acyltransferase 3)
- ATP11C (ATPase phospholipid transporting 11C (ATP11C blood group))
- PLA2G1B (phospholipase A2 group IB)
- PEBP4 (phosphatidylethanolamine binding protein 4)
- PLA2G3 (phospholipase A2 group III)
- ATP8B3 (ATPase phospholipid transporting 8B3)
- PLD3 (phospholipase D family member 3)
- CHPT1 (choline phosphotransferase 1)
- PLA2G2F (phospholipase A2 group IIF)
- PLA2G15 (phospholipase A2 group XV)
- ATP8A2 (ATPase phospholipid transporting 8A2)
- MOGAT2 (monoacylglycerol O-acyltransferase 2)
- ATP8B4 (ATPase phospholipid transporting 8B4 (putative))
- PLCD3 (phospholipase C delta 3)
- PLD6 (phospholipase D family member 6)
- PLA2G4F (phospholipase A2 group IVF)
- PLA2G2A (phospholipase A2 group IIA)
- PITPNM3 (PITPNM family member 3)
- PLA2G6 (phospholipase A2 group VI)
- PLA2G12B (phospholipase A2 group XIIB)
- ATP8B1 (ATPase phospholipid transporting 8B1)
- ATP9A (ATPase phospholipid transporting 9A)
- CEPT1 (choline/ethanolamine phosphotransferase 1)
- ATP10A (ATPase phospholipid transporting 10A (putative))
- PEBP1 (phosphatidylethanolamine binding protein 1)
- SCGB1A1 (secretoglobin family 1A member 1)
- SGMS1 (sphingomyelin synthase 1)
- PEMT (phosphatidylethanolamine N-methyltransferase)
- APOA5 (apolipoprotein A5)
- ABCB4 (ATP binding cassette subfamily B member 4)
- LPCAT2 (lysophosphatidylcholine acyltransferase 2)
- PLA2G4A (phospholipase A2 group IVA)
- LCAT (lecithin-cholesterol acyltransferase)
- SGMS2 (sphingomyelin synthase 2)
- ATP10D (ATPase phospholipid transporting 10D (putative))
- PLA2G12A (phospholipase A2 group XIIA)
- PNPLA6 (patatin like domain 6, lysophospholipase)
- LYPLA1 (lysophospholipase 1)
- PCYT1A (phosphate cytidylyltransferase 1A, choline)
- PLD4 (phospholipase D family member 4)
- PITPNB (phosphatidylinositol transfer protein beta)
- PLB1 (phospholipase B1)
- LYPLA2 (lysophospholipase 2)
- BDH1 (3-hydroxybutyrate dehydrogenase 1)
- PLD2 (phospholipase D2)
- PLTP (phospholipid transfer protein)
- ATP11A (ATPase phospholipid transporting 11A)
- PLSCR5 (phospholipid scramblase family member 5)
- LRAT (lecithin retinol acyltransferase)
- ATP10B (ATPase phospholipid transporting 10B (putative))
- PCYT1B (phosphate cytidylyltransferase 1B, choline)
- PLA2G4C (phospholipase A2 group IVC)
- ATP11B (ATPase phospholipid transporting 11B (putative))
- PITPNA (phosphatidylinositol transfer protein alpha)
- ATP8A1 (ATPase phospholipid transporting 8A1)
- PLA2G5 (phospholipase A2 group V)
- PLSCR3 (phospholipid scramblase 3)
- ARFGAP1 (ARF GTPase activating protein 1)
- PLA2G4B (phospholipase A2 group IVB)
- CHKA (choline kinase alpha)

Link: http://www.hmdb.ca/metabolites/HMDB08137
